Organism: Pseudomonas aeruginosa PAO1
Source: Gene Ontology annotations
Aspect: biological process
Evidence codes: IEA electronic annotation

Genes annotated directly: involved in, IEA (11):
- PA3867 (DNA invertase)
- PA2221 (hypothetical protein)
- PA3142 (hypothetical protein)
- PA0728 (bacteriophage integrase)
- sss (site-specific tyrosine recombinase XerC)
- PA3868 (hypothetical protein)
- PA0978 (hypothetical protein)
- PA1938 (hypothetical protein)
- PA0987 (hypothetical protein)
- xerD (site-specific tyrosine recombinase XerD)
- PA0257 (hypothetical protein)

GO term: DNA integration
The process in which a DNA segment is incorporated into another, usually larger, DNA molecule such as a chromosome.
Identifier: GO:0015074
Parent terms: is a DNA metabolic process
